Organism: Homo sapiens
Source: Harmonizome dataset Pathway Commons Protein-Protein Interactions
Set type: interacting protein
Association: protein-protein associations from low-throughput or high-throughput protein-protein interaction data
Measurement: association by data aggregation

Genes (73):
FBLN5, LOXL1, MMP12, MMP9, FBN1, IGKC, KRT14, FGA, KRT16, CP, FBLN1, NID2, FKBP10, PNMA2, LOX, CTR9, SLC6A9, SETDB2, NUP214, MMP7, IGLL1, RFX7, ADRA1B, TTN, KRT10,
KRT7, TGM4, KRT6A, ARMC2, SCAF1, QTRT2, LTBP4, APOA1, ASS1, HBA2, FCN1, KRT9, SLC48A1, ALB, CLU, TTR, FN1, IGLC1, LGALS3, OR8D2, IGHG1, MFAP2, KRT5, MAGEH1, ICAM4,
CDH12, CKMT2, BGN, PRTN3, SERPIND1, KRT1, TNS3, SPINK1, RTKN2, LYZ, FASN, FGFR1, EFEMP2, SAA4, PAPPA, DCN, APOC1, FBN2, AOAH, PDPK1, FBLN2, ELANE, KLK3

Gene list: ELN
elastin. This gene encodes a protein that is one of the two components of elastic fibers. The encoded protein is rich in hydrophobic amino acids such as glycine and proline, which form mobile hydrophobic regions bounded by crosslinks between lysine residues. Deletions and mutations in this gene are associated with supravalvular aortic stenosis (SVAS) and autosomal dominant cutis laxa. Multiple transcript variants encoding different isoforms have been found for this gene. [provided by RefSeq, Jul 2008] (NCBI Entrez Gene Database, 2006)
Link: http://www.ncbi.nlm.nih.gov/gene/2006
